nhr-77 (Nuclear hormone receptor family member nhr-77)
Caenorhabditis elegans, GTRD 18.06

Method: at least one ChIP-seq meta-cluster of the factor in the promoter, -1000 to +100 bp from the transcription start site

Bound genes (2973):
21ur-10079, 21ur-10121, 21ur-10250, 21ur-10270, 21ur-10291, 21ur-10367, 21ur-10411, 21ur-10530, 21ur-10581, 21ur-10615, 21ur-10811, 21ur-10901, 21ur-10927, 21ur-10941, 21ur-10977, 21ur-11069, 21ur-11083, 21ur-11151, 21ur-11152, 21ur-11168, 21ur-11274, 21ur-11359, 21ur-11384, 21ur-11392, 21ur-11395,
21ur-11431, 21ur-11529, 21ur-11559, 21ur-11585, 21ur-11631, 21ur-11705, 21ur-11836, 21ur-11992, 21ur-12080, 21ur-12120, 21ur-12205, 21ur-12251, 21ur-12279, 21ur-12331, 21ur-12369, 21ur-12400, 21ur-12422, 21ur-12468, 21ur-12485, 21ur-12496, 21ur-12657, 21ur-12668, 21ur-12729, 21ur-12748, 21ur-12756,
21ur-12798, 21ur-12807, 21ur-12881, 21ur-12894, 21ur-12911, 21ur-12960, 21ur-12994, 21ur-12998, 21ur-13, 21ur-13186, 21ur-13200, 21ur-13241, 21ur-13256, 21ur-13268, 21ur-13318, 21ur-13331, 21ur-13371, 21ur-13377, 21ur-13424, 21ur-13441, 21ur-13616, 21ur-13651, 21ur-13673, 21ur-13751, 21ur-138,
21ur-14023, 21ur-14053, 21ur-14129, 21ur-14200, 21ur-14251, 21ur-14295, 21ur-14318, 21ur-14449, 21ur-14482, 21ur-14513, 21ur-14607, 21ur-14662, 21ur-14678, 21ur-14693, 21ur-14704, 21ur-14718, 21ur-14724, 21ur-14804, 21ur-14806, 21ur-14817, 21ur-14870, 21ur-14906, 21ur-14961, 21ur-14978, 21ur-14981,
21ur-15024, 21ur-15099, 21ur-15103, 21ur-15186, 21ur-15257, 21ur-15295, 21ur-15317, 21ur-15384, 21ur-15414, 21ur-15419, 21ur-15522, 21ur-15588, 21ur-15604, 21ur-15674, 21ur-1589, 21ur-1655, 21ur-1763, 21ur-1815, 21ur-1880, 21ur-189, 21ur-1984, 21ur-2132, 21ur-2138, 21ur-2239, 21ur-2296,
21ur-2376, 21ur-2462, 21ur-2469, 21ur-2480, 21ur-2485, 21ur-2599, 21ur-2771, 21ur-2814, 21ur-3045, 21ur-3147, 21ur-332, 21ur-3369, 21ur-3402, 21ur-3479, 21ur-3510, 21ur-3542, 21ur-356, 21ur-3677, 21ur-3718, 21ur-3758, 21ur-3774, 21ur-3824, 21ur-3901, 21ur-3995, 21ur-4109,
21ur-4180, 21ur-434, 21ur-4440, 21ur-4535, 21ur-4564, 21ur-4612, 21ur-4616, 21ur-4752, 21ur-4820, 21ur-4887, 21ur-4971, 21ur-5104, 21ur-5229, 21ur-5251, 21ur-5252, 21ur-5425, 21ur-5609, 21ur-5629, 21ur-5716, 21ur-5744, 21ur-5791, 21ur-5867, 21ur-5888, 21ur-6072, 21ur-6138,
21ur-6263, 21ur-6356, 21ur-6404, 21ur-6515, 21ur-6521, 21ur-6618, 21ur-6681, 21ur-6689, 21ur-6715, 21ur-673, 21ur-6749, 21ur-6860, 21ur-7199, 21ur-7288, 21ur-7304, 21ur-735, 21ur-7377, 21ur-7504, 21ur-7600, 21ur-7637, 21ur-7683, 21ur-7749, 21ur-7761, 21ur-7770, 21ur-7860,
21ur-7910, 21ur-8108, 21ur-8140, 21ur-8185, 21ur-8200, 21ur-8209, 21ur-8297, 21ur-8451, 21ur-8477, 21ur-8481, 21ur-8482, 21ur-8573, 21ur-8602, 21ur-8646, 21ur-865, 21ur-8653, 21ur-8851, 21ur-8907, 21ur-8911, 21ur-8976, 21ur-926, 21ur-9277, 21ur-9475, 21ur-9533, 21ur-9569,
21ur-9606, 21ur-9614, 21ur-9628, 21ur-9650, 21ur-9818, 21ur-982, 21ur-9930, 21ur-9975, aagr-2, aakb-2, aakg-5, aat-3, abcf-2, abcf-3, abhd-11.2, abhd-12, abhd-3.2, abhd-5.2, abtm-1, acbp-1, acbp-6, acdh-9, acin-1, acl-6, acl-8,
aco-2, acox-1.1, acox-1.5, acs-1, acs-17, acs-19, acs-2, acs-7, act-1, act-2, act-5, acy-3, ada-2, adbp-2, adh-1, adh-5, adr-1, aex-4, aex-5, agl-1, agt-2, AH9.7, ahcy-1, ahsa-1, ain-1,
aip-1, aipl-1, aka-1, akap-17A, akt-2, alg-5, algn-5, algn-6, alh-1, alh-12, alh-5, alh-9, allo-1, amt-4, angl-1, anr-12, anr-20, ant-1.1, apa-2, apb-1, apm-1, aprt-1, aps-1, aps-2, aps-3,
aqp-1, aqp-9, arp-1, arp-11, arrd-18, arrd-19, arrd-20, arrd-21, arrd-22, asb-2, asg-2, ash-2, asm-2, asna-2, asp-5, asp-9, atad-3, atf-4, atf-6, atf-7, atfs-1, atg-16.1, atg-18, atg-3, atg-9,
athp-1, atic-1, atp-1, atp-2, atp-3, atp-5, attf-2, atx-2, azin-1, B0035.13, B0041.8, B0041.9, B0228.7, B0228.t1, B0250.15, B0250.19, B0272.3, B0280.21, B0280.22, B0280.9, B0336.12, B0350.t1, B0361.13, B0393.10, B0393.12,
B0395.3, B0412.6, B0412.7, B0432.10, B0507.3, B0511.17, B0546.4, bag-1, bath-36, bath-42, bath-46, bbln-1, bckd-1A, bcmo-2, bet-2, bgal-2, bir-1, bli-6, bmy-1, bop-1, bra-1, brc-1, bre-4, btb-21, btb-9,
btbd-10, btf-1, C01B9.1, C01B9.5, C01C4.5, C01G10.7, C02B4.8, C02B4.t2, C02F12.t1, C02F4.9, C03A7.13, C03B1.13, C03B1.16, C03F11.4, C03F11.t1, C04A11.t1, C04A2.11, C04A2.t1, C04C11.8, C04E7.7, C04E7.t1, C04G6.11, C04G6.12, C04G6.2, C05C10.3,
C05D2.13, C05D2.16, C05G6.t1, C06A1.9, C06A12.17, C06A5.3, C06B3.6, C06B3.7, C06B8.7, C06G1.t1, C07A9.14, C07D8.6, C07H6.2, C08B11.13, C08B6.2, C08D8.3, C08D8.6, C08E8.12, C08E8.4, C08F8.13, C08F8.9, C08H9.16, C09B7.2, C09E7.7, C09G1.2,
C09G9.1, C09H10.11, C09H10.13, C09H10.5, C10F3.15, C10G8.9, C12C8.5, C12C8.t3, C12C8.t5, C13B4.5, C13B4.t1, C14A11.9, C14B1.2, C14B1.3, C14B9.10, C14B9.11, C14B9.13, C14B9.t2, C14C11.4, C14F11.14, C15C6.5, C15C6.t1, C15F1.14, C15H11.11, C15H7.6,
C16A3.11, C16B8.t2, C16B8.t3, C16D9.10, C16D9.11, C16D9.13, C17C3.22, C17C3.23, C17F4.12, C17G1.9, C17G10.14, C17H12.2, C18A11.13, C18A11.t1, C18A3.12, C18A3.14, C18B12.4, C18B12.9, C18B2.4, C18B2.5, C18B2.8, C18C4.17, C18D11.3, C18E9.5, C18E9.9,
C18H7.16, C24B9.3, C24G6.10, C24G6.12, C24H11.13, C24H11.2, C24H11.t1, C24H12.4, C25A1.16, C25B8.8, C25F6.1, C25F6.10, C25F6.12, C25F6.15, C26B2.7, C26C6.12, C26D10.4, C26F1.13, C26F1.14, C26F1.3, C27C12.1, C27C12.4, C27F2.9, C27H5.9, C27H6.5,
C28G1.10, C28G1.2, C28G1.9, C28G1.t1, C28G1.t3, C28H8.14, C29E4.12, C29F3.7, C29F7.2, C29F7.t3, C30C11.14, C30E1.8, C30E1.9, C30F12.2, C30G12.2, C30G12.9, C31H5.6, C32F10.4, C33A12.3, C33A12.4, C33E10.9, C33G3.12, C33G3.4, C33G3.t2, C34B7.1,
C34C12.2, C34C12.8, C34D10.1, C34E10.10, C34E11.9, C34F11.18, C34G6.13, C34H4.1, C35A11.4, C35B8.3, C35E7.4, C36E8.11, C37A2.8, C37A2.t1, C37H5.15, C37H5.16, C37H5.5, C38C6.9, C38C6.t1, C39F7.5, C39F7.7, C40H1.7, C41C4.11, C41C4.15, C41C4.9,
C41H7.10, C41H7.2, C42D4.13, C42D4.17, C42D8.14, C42D8.t1, C44B7.17, C45B11.8, C45B11.9, C46C2.12, C46C2.8, C46G7.1, C47D12.2, C47E8.4, C48C5.t2, C49A9.10, C49C3.10, C49F8.10, C50B8.4, C50F4.1, C51E3.10, C51F7.3, C51F7.4, C52B11.5, C52E2.2,
C52E4.14, C52E4.8, C53B7.3, C53B7.8, C53C7.6, C53C7.t1, C53C7.t2, C53C7.t3, C53D5.5, C54C6.9, C54E4.10, C55B6.1, C55B6.6, C55B7.3, C56C10.15, C56E10.3, cacn-1, calf-1, cap-1, cap-2, capg-1, cash-1, cav-2, cbl-1, cbp-1,
cbp-2, cbp-3, ccar-1, ccch-1, ccf-1, cct-1, cct-6, cct-7, cct-8, ccz-1, cdc-14, cdc-48.1, cdc-6, cdk-11.2, cdk-5, cdk-7, cebp-1, cebp-2, cec-5, ced-5, ceh-38, ceh-99, cel-1, cept-2, cert-1,
cest-10, cest-25, cest-3, cest-4, cfim-1, cgh-1, cgr-1, cgt-3, chaf-2, chd-7, chil-23, chin-1, chk-1, chmp-7, chst-1, cids-2, citk-2, ckb-4, ckc-1, cku-80, clc-1, clc-14, clec-126, clec-140, clec-150,
clec-170, clec-174, clec-186, clec-218, clec-265, clec-41, clec-43, clec-48, clec-50, clec-57, clec-64, clec-72, clec-76, clec-78, clec-8, cls-2, clsp-1, clu-1, cmtr-1, cmtr-2, cnk-1, cnnm-2, coa-3, cogc-2, col-144,
col-185, col-2, col-38, col-63, col-71, col-72, comt-4, copd-1, copz-1, coq-3, cor-1, cox-14, cox-4, cox-5A, cox-5B, cox-6A, cox-6B, cpf-1, cpi-1, cpn-3, cpr-4, cpsf-1, cpt-2, cpz-1, cpz-2,
crh-1, crh-2, crml-1, crn-1, crt-1, csb-1, csn-1, csnk-1, cTel55X.1, ctf-4, cts-1, cul-3, cul-4, cup-14, cup-2, cyb-1, cyc-1, cyc-2.1, cyd-1, cye-1, cyk-4, cyn-1, cyn-3, cyn-4, cyn-7,
cyn-8, cyp-13A1, cyp-13A5, cyp-13A8, cyp-25A2, cyp-29A2, cyp-32B1, cyp-33A1, cyp-33C4, cyp-33C6, cyp-33C7, cyp-33E2, cyp-34A10, cyp-34A8, cyp-34A9, cyp-35A5, cyp-35C1, cyp-37A1, cyp-37B1, cytb-5.1, czw-1, D1005.10, D1005.4, D1007.20, D1007.22,
D1046.6, D1046.t1, D1053.2, D1054.5, D2005.4, D2013.11, D2021.5, D2021.6, D2024.4, D2030.2, D2096.14, dad-1, daf-22, daf-3, dagl-2, dao-5, dbn-1, dbt-1, dcn-1, dct-18, ddo-2, ddp-1, ddx-15, ddx-17, ddx-46,
del-5, dgat-2, dgk-2, dhc-3, dhhc-10, dhs-13, dhs-14, dhs-18, dhs-21, dhs-23, dhs-25, dhs-26, dhs-28, dhs-3, dhs-30, dhs-8, dhs-9, dib-1, dif-1, din-1, dkc-1, DL2.1, DL2.2, dlc-1, dld-1,
dlhd-1, dlk-1, dnbp-1, dnj-11, dnj-12, dnj-13, dnj-14, dnj-19, dnj-22, dnj-28, dnj-9, dnsn-1, dod-19, dpf-3, dpm-3, dpsm-1, dpy-23, dpy-27, dpyd-1, drap-1, drd-1, drr-1, drr-2, dscc-1, dvc-1,
dyn-1, E01B7.2, E02C12.8, E02D9.1, E03H4.8, E03H4.9, E04F6.6, ears-2, ech-1.2, ech-2, ech-5, ech-9, ecps-1, edc-4, eef-1A.1, eef-1A.2, eef-1B.1, eef-1B.2, eef-1G, eef-2, eel-1, eelo-2, efl-1, EGAP9.4, egg-5,
egl-30, egl-4, egl-44, ego-1, ego-2, eif-2Bbeta, eif-2Bgamma, eif-3.B, eif-3.C, eif-3.E, eif-3.I, eif-3.J, eif-6, ekl-1, ekl-4, ekl-5, elo-1, elo-6, elo-9, elof-1, elt-2, emb-1, emb-8, emr-1, enee-1,
enpl-1, eor-2, epc-1, epg-4, epg-6, epg-7, epn-1, erfa-1, ergi-3, eri-5, etr-1, evl-14, exc-15, exo-1, exos-8, F01D4.5, F01D5.1, F01D5.14, F01G12.t1, F01G4.6, F02C12.1, F02D10.11, F02D10.12, F02D10.t2, F02E9.5,
F07A11.10, F07A11.15, F07H5.5, F08B12.4, F08F3.12, F08F3.8, F08G12.3, F08G2.10, F08G2.12, F08G2.13, F08G2.15, F08G2.17, F08G2.4, F08G2.5, F08G5.18, F08G5.3, F08G5.t1, F08G5.t2, F08G5.t3, F08H9.11, F08H9.14, F09A5.11, F09B9.8, F09C8.1, F09E10.10,
F09E10.14, F09E5.11, F09E5.18, F09E5.22, F09E5.3, F09E5.9, F09F7.6, F09G2.14, F09G2.2, F10A3.17, F10C1.14, F10C1.16, F10C1.8, F10D2.8, F10D7.5, F10E9.4, F10E9.5, F10E9.7, F10F2.10, F11A1.t2, F11A10.9, F12F6.11, F12F6.13, F12F6.14, F12F6.17,
F13A7.11, F13B12.3, F13C5.2, F13D11.7, F13D11.9, F13H10.3, F13H8.2, F14B4.t1, F14B8.t1, F14F7.6, F14F7.t1, F15B9.14, F15B9.t1, F15G9.8, F15G9.t1, F15G9.t2, F16A11.13, F16B12.6, F16B4.4, F16G10.6, F17C11.15, F17C11.21, F17C11.24, F17E5.2, F17H10.1,
F17H10.8, F17H10.t1, F18G5.6, F18H3.4, F18H3.7, F19B10.1, F19B2.5, F19C6.11, F19C6.2, F20D12.10, F20D12.12, F20H11.4, F21C10.10, F21D5.3, F21D5.7, F21F3.6, F21F8.5, F21F8.6, F22B3.16, F22B8.9, F22D3.4, F22D3.7, F22D3.8, F22E12.10, F22E12.9,
F22F1.5, F22F1.9, F22F1.t5, F22F1.t6, F22F7.7, F23A7.t1, F25B4.4, F25D1.11, F25D1.5, F25D7.11, F25D7.9, F25E5.8, F25F6.3, F25F6.4, F25F6.t1, F25F6.t2, F25H2.15, F25H2.4, F25H8.2, F25H9.7, F26D11.16, F26E4.14, F26E4.16, F26F12.11, F26F12.3,
F26F2.7, F26F4.14, F27C1.16, F27C1.17, F27C1.2, F27D4.4, F27D4.7, F27E5.9, F28C1.3, F28C10.3, F28C6.11, F28D1.13, F28F8.t2, F28H6.7, F28H6.9, F28H6.t1, F29B9.11, F29D10.6, F29D10.7, F29G9.10, F30A10.9, F30H5.4, F31D4.2, F31E8.12, F31E8.20,
F31E8.4, F31E8.8, F31F4.1, F31F7.5, F31F7.6, F32A11.1, F32A5.8, F32A6.12, F32A6.t1, F32B5.9, F32D8.12, F32D8.13, F32D8.14, F32D8.5, F32E10.10, F33A8.11, F33C8.7, F33C8.8, F33C8.9, F33G12.t1, F35A5.8, F35D11.4, F35E12.9, F35F10.1, F35F10.10,
F35H8.10, F35H8.t1, F36A2.7, F36A2.9, F36H1.13, F36H12.14, F36H12.65, F36H12.66, F37C4.5, F37F2.2, F37F2.4, F38A5.2, F38B7.15, F38B7.16, F38E11.10, F38E11.24, F38E11.9, F38G1.t2, F38H4.15, F39B2.14, F39B2.3, F39D8.3, F40B5.2, F40B5.6, F40B5.7,
F40F4.7, F40F8.1, F40F8.11, F40F9.15, F41A4.3, F41A4.t1, F41D9.15, F41D9.t1, F41D9.t2, F41D9.t3, F41H10.36, F42A10.11, F42A10.12, F42A10.5, F42A10.7, F42A6.6, F42A9.17, F42C5.12, F42C5.14, F42C5.16, F42D1.13, F42D1.5, F42D1.7, F42G4.5, F42G8.16,
F43A11.8, F43C11.7, F43G6.14, F44A2.10, F44A2.t1, F44B9.8, F44E5.4, F44E5.5, F44E7.17, F44E7.4, F44E7.9, F46B6.15, F46F2.12, F46G10.4, F46G11.11, F46G11.14, F46G11.19, F46G11.t1, F46G11.t2, F46H5.2, F46H6.12, F46H6.7, F46H6.8, F47B10.11, F47B8.17,
F47B8.4, F47C8.4, F47F6.13, F47G4.9, F47G6.t1, F48A11.4, F48C1.3, F48C11.6, F48G7.10, F49C12.12, F49C12.7, F49C5.14, F49C5.15, F49C5.t2, F49C5.t4, F49H12.11, F49H6.5, F49H6.8, F52B11.5, F52B11.8, F52C12.2, F52C9.10, F52C9.t1, F52D10.12, F52D10.7,
F52E1.14, F52E10.7, F52E10.t5, F52H2.14, F52H2.3, F52H2.5, F52H2.t1, F53C11.5, F53C3.1, F53E10.1, F53G12.12, F53G12.16, F53H1.4, F53H4.4, F54C9.12, F54C9.14, F54C9.16, F54C9.17, F54D10.5, F54D11.4, F54D5.22, F54D5.9, F54D8.6, F54D8.7, F54E2.1,
F54E7.10, F54E7.11, F54F2.13, F54H12.9, F55A11.1, F55A11.10, F55A11.11, F55A11.13, F55A12.16, F55A12.5, F55F10.1, F55F8.3, F55G7.1, F55H12.7, F56A8.3, F56B3.11, F56C3.t1, F56C4.4, F56C9.10, F56F3.10, F56F3.11, F56H11.11, F56H9.2, F57A10.2, F57B10.17,
F57G12.1, F57G12.6, F57G8.13, F57G8.t3, F58A4.16, F58A6.1, F58A6.12, F58D5.t1, F58F12.1, F58G1.11, F58G1.12, F58H1.6, F59A2.5, F59A6.11, F59A7.8, F59B1.2, F59B1.6, F59B1.8, F59C12.10, F59C12.11, F59C12.7, F59C12.9, F59C12.t2, F59C12.t3, F59C6.10,
F59C6.15, F59C6.18, F59C6.19, F59F4.3, F59G1.14, famh-136, farl-11, fat-3, fat-6, fau-1, fbxa-105, fbxa-138, fbxa-146, fbxa-161, fbxa-162, fbxa-24, fbxa-3, fbxa-33, fbxa-4, fbxa-59, fbxa-6, fbxa-72, fbxa-76, fbxa-77, fbxa-82,
fbxa-90, fbxb-58, fbxb-72, fbxb-85, fbxc-19, fbxc-29, fbxl-2, fcd-2, fdx-2, fib-1, figl-1, fil-2, fip-4, fipr-17, fkb-1, fkb-2, fkb-6, fkh-7, fmo-5, frg-1, frm-10, frm-4, fshr-1, ftt-2, fust-1,
fut-2, gad-1, galt-1, gba-1, gba-2, gcy-28, gda-1, gdh-1, gei-6, gex-3, gfi-3, gid-2, gldc-1, gldi-2, gldi-8, glit-1, gln-1, gln-4, glp-4, glr-6, gmeb-1, gmps-1, gob-1, golg-4, gpa-1,
gpap-1, grk-1, gsr-1, gst-13, gst-20, gst-27, gst-33, gst-36, gst-42, gst-44, gst-5, gtbp-1, gtsf-1, H01A20.2, H01A20.4, H01A20.5, H01M10.1, H05C05.1, H06A10.3, H06A10.t1, H06I04.11, H06I04.12, H06I04.13, H06I04.8, H06I04.9,
H08J11.11, H08J11.13, H08J11.t3, H08J11.t4, H08J11.t5, H10E21.1, H11E01.3, H14E04.2, H21P03.8, H28G03.2, H35B03.2, H37A05.6, H41C03.3, hacd-1, hach-1, haf-3, haf-7, haf-9, hal-3, haps-1, har-1, hars-1, hat-1, hcp-6, hel-1,
hex-3, hgo-1, him-17, hinf-1, his-24, his-37, his-42, his-5, his-6, his-61, his-62, his-67, his-68, hlh-13, hlh-30, hmg-11, hmg-6, hmgs-1, hmit-1.1, hphd-1, hpk-1, hpo-15, hpo-18, hpo-19, hpo-29,
hpo-34, hpo-9, hpr-17, hpr-9, hprt-1, hrg-10, hrg-11.2, hrpa-1, hrpf-2, hrpk-1, hrpr-1, hrpu-1, hrpu-2, hsp-1, hsp-110, hsp-16.20, hsp-3, hsp-6, hsp-60, hsp-90, hsr-9, hst-2, htz-1, hyl-1, hyl-2,
hyls-1, icd-1, icd-2, idha-1, idhb-1, idhg-1, ifb-2, ifbp-1, ifc-1, ifd-1, ife-2, ifet-1, iff-2, ifo-1, ift-43, ify-1, ikke-1, ile-2, ima-1, ima-2, ima-3, imb-1, imb-3, immt-1, imp-2,
ins-39, intk-1, ints-1, ints-2, ints-4, inx-15, inx-16, ipla-1, ipla-7, islo-1, isp-1, isy-1, itsn-1, ivns-1, jhdm-1, jmjd-1.2, jmjd-4, jtr-1, jun-1, K01G5.10, K01G5.11, K02A11.7, K02A4.4, K02A4.9, K02A4.t1,
K02C4.2, K02C4.7, K02C4.8, K02D10.8, K02D7.8, K02D7.t1, K02E7.6, K02F2.11, K02F3.2, K02G10.14, K02G10.9, K03B8.18, K03B8.t1, K03C7.14, K04B12.2, K04B12.8, K04C1.2, K04D7.17, K04F10.1, K04G7.1, K05C4.7, K05F1.6, K06H7.2, K07A1.19, K07A1.t1,
K07A9.5, K07C10.2, K07C10.5, K07C10.6, K07C10.t1, K07C5.11, K07D4.1, K07D4.2, K08B12.6, K08B12.7, K08D12.3, K08D8.3, K08D8.6, K08F11.6, K08F11.7, K08F4.14, K08F4.3, K08F9.1, K08F9.3, K08H2.10, K09A11.t1, K09C4.1, K09C8.11, K09C8.t1, K09D9.1,
K09E2.3, K10B2.4, K10B3.5, K10D11.2, K10D11.5, K10D2.5, K10H10.11, K11C4.6, K11D12.13, K11D2.4, K11H12.12, K11H12.13, K11H12.8, K12C11.3, K12H4.5, kbp-4, kel-1, kel-3, kgb-1, kin-10, kin-14, kin-29, klc-1, kle-2, klf-1,
klo-1, klp-13, klp-18, knl-3, kola-2, kola-4, kqt-2, krr-1, kup-1, kvs-3, lap-2, larp-1, lbp-4, lec-1, lec-10, lec-4, lec-6, lec-9, lem-2, let-383, let-630, let-70, let-721, lev-9, lgc-25,
lgg-1, lgg-2, lhgd-1, lias-1, lig-4, lin-13, lin-23, lin-28, lin-35, lin-38, lin-40, lin-46, lin-53, lin-54, lin-66, lin-7, lin-9, linc-108, linc-117, linc-118, linc-125, linc-138, linc-143, linc-153, linc-2,
linc-27, linc-34, linc-44, linc-53, linc-54, linc-69, linc-72, linc-78, linc-84, linc-91, linc-92, lipl-2, lipl-5, LLC1.120, lmtr-3, lpd-2, lpd-6, lpd-7, lrk-1, lro-1, lron-10, lron-7, lsm-1, lsm-5, lsm-6,
lst-5, lst-6, ltah-1.2, ltd-1, lys-8, M01E5.3, M01E5.t1, M01F1.8, M01G12.8, M01G12.9, M01H9.3, M01H9.4, M01H9.9, M02D8.3, M02F4.1, M02F4.t1, M02F4.t2, M03C11.3, M106.3, M106.6, M163.12, M163.13, M163.15, M163.19, M28.13,
M7.15, M88.10, maa-1, madd-3, madf-11, madf-8, maea-1, mai-1, mak-2, malt-1, manf-1, mans-1, mans-3, maph-1.1, mask-1, math-34, mbk-1, mccc-1, mcd-1, mcm-10, mcm-2, mcm-3AP, mcm-7, mcrs-1, mcu-1,
mdf-2, mdh-2, mdl-1, mdt-19, mdt-6, mdt-9, mec-10, meic-1, mekk-3, mes-2, met-1, metl-1, mev-1, mex-1, mfsd-13.1, mfsd-8.1, mgrn-1, micu-3, mig-5, mir-1831, mir-2214, mir-2216, mir-2218.1, mir-239.1, mir-243,
mir-270, mir-353, mir-354, mir-4936, mir-52, mir-54, mir-55, mir-5549, mir-5595, mir-56, mir-58.1, mir-70, mir-75, mir-77, mir-80, mir-8186.2, misc-1, miz-1, mlcd-1, mlk-1, mob-1, mob-2, moe-3, mog-4, mom-1,
mpc-1, mpk-2, mpz-5, mrck-1, mrg-1, mrp-2, mrp-3, mrpl-12, mrpl-15, mrpl-17, mrpl-23, mrpl-28, mrpl-37, mrpl-45, mrpl-49, mrpl-55, mrpr-1, mrps-21, mrps-31, mrps-7, msp-52, mstr-1, mtcu-2, mth-2, mtl-1,
mtm-3, mtm-9, mtx-1, mut-15, myrf-1, nap-1, nape-1, nas-10, nas-29, natb-1, natc-1, nbet-1, ndab-2, ndc-80, ndk-1, ndua-8, ndub-3, ndub-8, nduc-2, nduf-11, nduf-2.2, nduf-9, ndus-8, nduv-3, ndx-6,
nefr-1, nfm-1, nfx-1, ngat-1, nhl-2, nhr-104, nhr-108, nhr-109, nhr-117, nhr-119, nhr-121, nhr-131, nhr-132, nhr-135, nhr-142, nhr-151, nhr-168, nhr-177, nhr-178, nhr-193, nhr-202, nhr-203, nhr-205, nhr-206, nhr-228,
nhr-232, nhr-237, nhr-238, nhr-255, nhr-256, nhr-291, nhr-3, nhr-32, nhr-47, nhr-48, nhr-49, nhr-55, nhr-56, nhr-57, nhr-58, nhr-64, nhr-68, nhr-79, nhr-8, nhr-80, nhr-88, nhr-99, nhx-5, nid-1, nifk-1,
nipa-1, nipi-3, nmad-1, nmat-2, nmt-1, noca-1, nol-10, nol-53, nol-56, nol-58, nola-3, nos-3, nosr-1, npp-12, npp-13, npp-14, npp-18, npp-19, npp-3, npp-6, npp-7, npp-8, npp-9, npr-30, nprt-1,
nra-2, nrde-2, nrde-4, nsf-1, nspa-9, nspc-17, nspg-10, nsph-1.2, nsun-1, nta-1, ntl-11, ntl-2.1, nucb-1, nuo-1, nurf-1, nxf-1, nxt-1, oac-14, oac-20, oac-3, oac-50, oaz-1, ocr-3, oga-1, ogt-1,
orc-5, osgn-1, osta-3, otub-2, pab-2, pabp-2, pafo-1, pak-2, pals-19, pals-31, paqr-1, par-2, pas-5, pash-1, pbrm-1, pbs-1, pbs-2, pbs-3, pcaf-1, pccb-1, pcf-11, pck-2, pcn-1, pcp-1, pcp-3,
pcrg-1, pde-12, pdhk-2, pdi-1, pdi-3, pdi-6, pdr-1, pdtf-1, peb-1, pfas-1, pfd-1, pfd-6, pfs-2, pgp-1, pgp-6, pgph-3, phaf-1, phb-1, phb-2, phdh-1, phf-14, phip-1, phm-2, pho-9, picd-1,
pid-3, pin-2, pinn-1, pir-2, pitp-1, pitr-1, pix-1, pkc-3, pkg-2, pkhm-2, plc-2, pld-1, plp-2, plpp-1.2, plrg-1, pmp-1, pmp-2, pmp-4, pmp-5, pms-2, pnk-1, pnpt-1, pola-1, pold-1, polh-1,
ppcd-1, ppfr-1, pph-4.1, ppk-3, ppm-1.A, ppm-1.G, ppm-2, pqbp-1.2, pqn-20, pqn-21, pqn-27, pqn-42, pqn-51, pqn-59, pqn-70, pqn-71, pqn-87, praf-3, prel-3, pri-2, prmt-5, pro-1, prp-18, prp-19, prp-40,
prp-8, prpf-4, prx-11, prx-12, prx-13, prx-19, prx-6, psf-1, ptrn-1, pud-3, puf-9, pyc-1, pyk-2, R01B10.7, R01H5.2, R01H5.t1, R03E1.t1, R03E1.t2, R03E9.7, R03G8.4, R04A9.t1, R04B5.5, R04D3.t2, R04D3.t3, R04E5.9,
R04F11.2, R04F11.5, R05F9.14, R05G6.5, R05H5.3, R06C1.4, R07B1.5, R07C12.2, R07E3.4, R07E4.3, R07E4.5, R07E5.16, R07E5.17, R07E5.7, R08C7.12, R08E3.3, R08H2.16, R09E12.9, R106.8, R107.5, R10E11.10, R10E11.6, R10E4.1, R10E8.3, R10E8.8,
R10H10.3, R11.t1, R11.t2, R11.t3, R11B5.3, R11E3.1, R11F4.1, R12C12.13, R12C12.6, R12E2.18, R12G8.3, R13A5.16, R13A5.7, R13D7.5, R13G10.5, R13H4.6, R144.16, R148.3, R151.11, R151.12, R160.11, R186.3, R186.8, R31.2, R31.7,
R53.11, R53.4, R53.9, rab-1, rab-11.1, rab-14, rab-18, rab-5, rab-7, rack-1, rad-23, rad-54.L2, rae-1, ran-1, ran-5, rbc-2, rbd-1, rbg-1, rbg-3, rbm-26, rbm-39, rbr-2, rcat-1, rde-2, rde-4,
reps-1, rfc-4, rfp-1, rft-2, rheb-1, rib-2, rme-1, rme-4, rme-8, rnf-1, rnh-2, rnr-1, rocf-1, rom-5, rpa-2, rpb-11, rpb-7, rpia-1, rpl-10a, rpl-11.2, rpl-12, rpl-13, rpl-14, rpl-15, rpl-17,
rpl-18, rpl-18A, rpl-21, rpl-22, rpl-23, rpl-23A.2, rpl-24, rpl-26, rpl-27A, rpl-28, rpl-29, rpl-3, rpl-31, rpl-32, rpl-35, rpl-35A, rpl-36, rpl-36A, rpl-37A, rpl-38, rpl-39, rpl-4, rpl-41.2, rpl-5, rpl-6,
rpl-7, rpl-7A, rpl-8, rpl-9, rplp-2.1, rpn-11, rpn-12, rpn-13, rpn-3, rpn-9, rpr-1, rps-10, rps-12, rps-13, rps-14, rps-15, rps-15A, rps-19, rps-20, rps-21, rps-23, rps-24, rps-25, rps-26, rps-27,
rps-27A, rps-28, rps-29, rps-3, rps-3A, rps-4, rps-5, rps-7, rps-9, rpsa-1, rpt-2, rpt-3, rsl-24D1, rsp-1, rsp-2, rsp-3, rsp-5, rsp-6, rsp-7, rsp-8, rsr-1, rte-1, rtw-6, rund-1, ruvb-1,
ruvb-2, sac-2, saeg-1, san-1, saps-1, scav-1, scav-5, scav-6, scc-2, scd-1, scl-2, sco-1, scpl-3, scpr-1, scyl-1, sdc-2, sdha-1, sec-15, sec-16A.2, sec-24.1, sec-3, sec-61.B, sec-61.G, sec-62, seip-1,
sem-5, sep-1, serp-1.1, set-16, set-21, set-26, set-4, sftb-1, sftd-3, sfxn-1.5, sgca-1, sgt-1, shpk-1, simr-1, sip-1, sir-2.2, ska-1, ska-3, skn-1, skr-11, slc-17.6, slc-25A42, slmp-1, slrp-1, sls-2.1,
sls-2.14, sls-2.15, sls-2.16, sls-2.17, sls-2.18, sls-2.19, sls-2.2, sls-2.3, sls-2.4, sls-2.5, sls-2.6, sls-2.7, sls-2.8, sls-2.9, sly-1, sma-10, sma-2, sma-3, sma-9, smc-5, smcl-1, smd-1, smg-1, smgl-1, smgl-2,
smo-1, smr-1, sms-2, smu-1, smu-2, smy-2, sna-3, snfc-5, snr-1, snr-2, snr-3, snr-4, snrp-3, snrp-40.1, snt-2, snu-13, snx-1, snx-13, snx-6, sop-2, sop-3, sor-3, spas-1, spat-2, spc-1,
spcs-2, spd-5, spe-46, spe-48, spgt-1, spig-18, spin-4, spk-1, spl-1, spp-1, spp-18, spp-5, spp-8, sptf-2, sqd-1, sqv-3, srbc-3, sre-23, sre-48, srh-16, srh-2, srh-269, srh-76, sri-5, srj-49,
srlf-7, srpa-68, srpr-1.1, srpr-1.2, srpr-2.2, srr-4, srr-6, srv-1, srx-21, srx-89, srz-62, srz-97, stg-1, sti-1, str-39, sucl-1, suox-1, sup-35, sup-39, sup-6, sup-7, supr-1, svh-5, swp-1, swsn-3,
swsn-7, syf-2, sym-3, sym-4, syx-5, szy-20, T01B4.4, T01B4.7, T01B4.8, T01B4.t1, T01B4.t2, T01B4.t4, T01C8.9, T02E1.2, T02E1.9, T03E6.t1, T03F7.14, T03F7.7, T03F7.8, T04A8.17, T04A8.8, T04B8.5, T04C10.7, T04C10.8, T04C12.18,
T04C12.24, T04F8.2, T04F8.7, T05A12.7, T05A6.13, T05A6.14, T05A6.16, T05A6.19, T05B11.10, T05C3.6, T05E7.1, T05H4.16, T06C12.12, T06C12.16, T06D8.11, T06D8.17, T06D8.9, T06E8.4, T06E8.6, T06H11.17, T06H11.18, T06H11.t2, T07A9.12, T07D3.4, T07D3.9,
T07E3.4, T07F10.3, T07H6.t2, T08B2.13, T08B2.t1, T08G5.18, T08G5.3, T09A12.6, T09F3.6, T10B5.13, T10B5.3, T10B5.4, T10C6.15, T10E9.2, T10E9.8, T11F9.24, T11F9.25, T11G6.2, T12B3.7, T12B5.9, T12G3.2, T13C5.6, T14B4.3, T14F9.16, T14F9.19,
T14F9.20, T16G1.6, T16G1.7, T16G12.1, T19B4.8, T19B4.9, T19C3.11, T19C3.4, T19C9.8, T19H12.2, T20B12.12, T20D4.13, T20F10.2, T20F7.1, T20F7.3, T21B4.18, T21B4.19, T21B4.20, T21B4.t1, T21E3.2, T21H3.1, T22A3.11, T22A3.t1, T22B7.7, T23E1.7,
T23F1.8, T23F1.9, T23F1.t1, T23F1.t2, T23F11.10, T23F6.3, T23H2.3, T23H4.t1, T24A11.7, T24A11.8, T24B8.12, T24B8.22, T24B8.7, T24C2.5, T24E12.13, T24H10.11, T25C12.10, T25C12.9, T26A5.10, T26A8.6, T26C11.t1, T26C12.1, T26G10.1, T27A3.12, T27A3.9,
T27A8.8, T27E4.13, T27E9.2, T28B11.1, T28B11.14, T28B11.17, T28B11.18, T28B11.5, T28B4.14, T28B4.t1, T28B8.1, T28C6.8, T28F2.1, T28F2.t1, T28F4.1, taap-1, taf-12, taf-4, tag-266, tag-267, tag-280, tag-281, tag-321, tag-322, tag-325,
tag-340, tag-353, tag-52, tag-65, tars-1, tasp-1, tatn-1, tax-6, tba-2, tbb-1, tbc-14, tbc-6, tbcd-1, tbx-2, tctn-1, teg-1, tex-2, thoc-5, thoc-7, thum-1, tiar-2, tif-1A, tim-1, timm-23, tir-1,
tmed-10, tmem-107, tmem-184, tofu-1, tomm-20, top-2, tos-1, trap-1, trap-2, trap-3, trap-4, tre-1, trm-1, trm-2A, trmt-10A, trpl-5, trpp-10, trr-1, trxr-1, tsp-2, tsp-21, tsr-2, ttc-36, ttc-4, ttc-7,
ttll-15, ttm-5, ttr-37, ttr-44, ttr-45, ttr-48, tts-1, tub-2, twk-33, twk-5, txbp-3, uaf-2, uba-1, ubc-3, ubc-6, ubc-7, ubc-9, ubh-4, ubq-2, ubql-1, ubxn-2, ubxn-3, ucr-1, ucr-2.1, ucr-2.2,
uev-1, ufd-2, ufd-3, uggt-1, uggt-2, ugt-11, ugt-12, ugt-17, ugt-18, ugt-20, ugt-25, ugt-26, ugt-33, ugt-4, ugt-49, ugt-50, ugt-53, ugt-62, ugt-64, ugt-9, ugtp-1, umps-1, unc-103, unc-11, unc-16,
unc-23, unc-33, unc-40, unc-43, unc-85, uncp-18, usp-14, usp-39, usp-4, usp-48, usp28, vab-10, vbh-1, VC5.2, vdac-1, VF15C11L.1, VF15C11L.2, vha-1, vha-12, vha-13, vha-14, vha-15, vha-16, vha-17, vha-19,
vha-3, vha-6, vha-8, vha-9, vig-1, vnut-1, vpr-1, vps-2, vps-25, vps-28, vps-32.1, vps-37, vps-4, vps-51, vps-60, vps-72, vrp-1, vtip-1, W01A11.1, W01C8.13, W01C8.5, W01C9.6, W01D2.3, W01D2.7, W01D2.9,
W01G7.4, W01H2.11, W02A2.9, W02C12.2, W02C12.4, W02D7.8, W02D9.2, W02F12.4, W02H5.11, W02H5.17, W02H5.2, W03C9.5, W03C9.9, W03D8.2, W03F8.4, W03G11.t1, W03H9.2, W04C9.4, W04D12.2, W04D2.13, W04D2.14, W04D2.7, W05B2.8, W05H9.3, W06A7.6,
W06B11.7, W06D4.3, W06F12.8, W06H8.16, W06H8.5, W07E11.1, W07E11.7, W07E6.5, W07G4.11, W07G4.8, W08E12.7, W08E3.4, W09B6.4, W09C2.10, W09D6.10, W09D6.5, W09D6.t1, W09D6.t2, W09G10.t1, W09G10.t2, W09G10.t3, W09G12.7, wapl-1, WBGene00019359, WBGene00021803,
WBGene00195249, wdr-23, wdr-46, wdr-62, wee-1.3, wht-1, wht-3, wip-1, wrb-1, wrm-1, wshc-2, wts-1, wve-1, wwp-1, xbp-1, xbx-9, xnd-1, Y102A11A.9, Y104H12A.t1, Y105C5A.1268, Y105C5A.1272, Y105C5A.24, Y105C5B.5, Y105C5B.9, Y106G6E.7,
Y106G6H.16, Y111B2A.12, Y111B2A.32, Y111B2A.33, Y111B2A.34, Y113G7A.13, Y113G7B.26, Y116A8C.50, Y119D3B.12, Y15E3A.13, Y15E3A.8, Y17G7B.21, Y17G9B.5, Y18D10A.3, Y18D10A.4, Y18H1A.11, Y22D7AL.10, Y23H5A.9, Y23H5B.10, Y23H5B.13, Y23H5B.7, Y24D9A.10, Y24D9A.9, Y25C1A.8, Y32B12B.2,
Y34B4A.2, Y37A1B.332, Y37A1B.333, Y37A1B.335, Y37A1B.336, Y37A1B.337, Y37B11A.3, Y37D8A.4, Y37E11AM.2, Y37E3.20, Y37E3.21, Y37E3.22, Y37E3.27, Y37E3.29, Y38A10A.10, Y38A10A.8, Y38C1AA.1, Y38E10A.22, Y38E10A.24, Y38E10A.t1, Y38F2AL.10, Y38F2AL.12, Y38F2AL.8, Y38F2AR.14, Y38F2AR.16,
Y38F2AR.17, Y39A1A.21, Y39A1A.22, Y39A1A.28, Y39B6A.34, Y39B6A.37, Y39B6A.43, Y39B6A.5, Y39E4B.6, Y39G8B.1, Y39G8B.12, Y39G8B.2, Y39G8B.9, Y40C5A.16, Y40C5A.17, Y40C5A.20, Y40C5A.21, Y41D4A.4, Y41D4A.6, Y41D4B.4, Y41E3.459, Y43B11AR.7, Y43F8B.12, Y43F8B.23, Y43F8C.22,
Y43F8C.3, Y44A6C.4, Y45G12B.2, Y46E12BL.2, Y46H3D.9, Y47D3A.1, Y47D3A.14, Y47G6A.5, Y47H9C.14, Y47H9C.8, Y48A6B.3, Y48A6C.4, Y48B6A.21, Y48G8AL.17, Y48G8AL.18, Y48G8AL.19, Y49A3A.3, Y49E10.18, Y49F6B.2, Y49F6B.8, Y50D4A.4, Y50D4C.5, Y51A2D.13, Y51H4A.25, Y51H4A.939,
Y52B11A.8, Y53C12B.1, Y53F4B.11, Y53F4B.39, Y53F4B.47, Y53F4B.48, Y53F4B.54, Y53F4B.9, Y53G8AL.3, Y53G8AM.8, Y53G8AR.10, Y53G8B.2, Y53G8B.t4, Y53G8B.t5, Y54E10A.10, Y54E10BR.2, Y54F10AM.6, Y54F10AM.8, Y54G11A.17, Y54G11A.2, Y54G11A.7, Y54G2A.28, Y54G2A.45, Y54G2A.58, Y54G2A.70,
Y54G2A.t3, Y55F3AM.9, Y55F3AR.2, Y55F3BR.1, Y55F3BR.17, Y55F3BR.9, Y56A3A.31, Y56A3A.33, Y57A10A.38, Y57E12AL.1, Y57E12AL.6, Y57G11C.1146, Y57G11C.3, Y58A7A.11, Y58A7A.5, Y59A8B.24, Y59A8B.37, Y59E1B.5, Y59E1B.t2, Y59E9AL.36, Y61A9LA.10, Y62E10A.13, Y62E10A.20, Y62F5A.12, Y65B4BR.10,
Y66D12A.24, Y66H1A.5, Y67A10A.14, Y67D8A.6, Y67D8A.7, Y6G8.2, Y6G8.9, Y71F9AL.19, Y71F9AL.9, Y71G12B.13, Y71G12B.30, Y71G12B.35, Y71G12B.37, Y71H2AM.20, Y73B3A.23, Y73B6BL.283, Y73B6BL.29, Y73B6BL.t1, Y73C8B.3, Y73C8B.9, Y73E7A.1, Y74C9A.6, Y75B12B.11, Y75B12B.12, Y75B12B.16,
Y75B8A.23, Y75B8A.28, Y75B8A.31, Y75B8A.41, Y75B8A.49, Y77E11A.7, Y7A5A.13, Y7A5A.16, Y7A5A.2, Y7A5A.t1, Y7A5A.t4, Y7A9D.62, Y7A9D.63, Y7A9D.65, Y7A9D.t2, Y82E9BR.27, Y82E9BR.3, Y82E9BR.30, Y82E9BR.5, Y82E9BR.t1, Y87G2A.1, Y87G2A.16, Y87G2A.18, Y94H6A.3, Y94H6A.5,
Y97E10AL.4, ymel-1, zak-1, ZC13.1, ZC328.3, ZC328.5, ZC412.12, ZC412.5, ZC412.t1, ZC443.4, ZC449.10, ZC449.t1, ZC47.8, ZC506.1, ZC8.6, zfp-1, zfp-3, zfr-1, zip-1, zip-3, zip-4, zip-9, zipt-9, ZK1290.14, ZK1290.22,
ZK1290.5, ZK154.6, ZK154.8, ZK154.t3, ZK154.t4, ZK228.3, ZK228.t1, ZK265.10, ZK285.2, ZK287.7, ZK470.2, ZK484.10, ZK484.6, ZK484.9, ZK524.4, ZK546.20, ZK563.8, ZK563.t1, ZK593.13, ZK593.14, ZK596.2, ZK6.6, ZK6.8, ZK632.10, ZK632.11,
ZK666.11, ZK678.11, ZK678.t1, ZK697.16, ZK792.10, ZK795.2, ZK795.3, ZK822.9, ZK822.t1, ZK829.13, ZK829.7, ZK858.6, ZK899.10, ZK899.9, ZK899.t1, ZK970.10, ZK994.7, ZK994.t2, znf-598, ztf-13, ztf-7, ztf-9, zyg-11
